Gene group: PASK family kinases (PASK)
Species: Homo sapiens
Database: HGNC gene groups
Description: References: PMID:37443785.
Identifier: HGNC group 3548
Parent terms: subgroup of CAMK-like family

Members (1):
- PASK (PAS domain containing serine/threonine kinase)
